long-chain fatty acid binding
Homo sapiens, miEAA, miRPathDB GO Molecular function mature

microRNAs (1):
hsa-miR-138-5p
